GO term: mitochondrial ribosome
Species: Xenopus laevis
Database: Gene Ontology annotations
Description: A ribosome found in the mitochondrion of a eukaryotic cell; contains a characteristic set of proteins distinct from those of cytosolic ribosomes.
Identifier: GO:0005761
Parent terms: is a organellar ribosome; part of mitochondrial matrix
Child terms with annotated genes: mitochondrial large ribosomal subunit (12); mitochondrial small ribosomal subunit (18)
Aspect: cellular component
Evidence codes: IEA electronic annotation

Genes annotated directly: located in, IEA (5):
- mrpl48.S (mitochondrial ribosomal protein L48 S homeolog)
- chchd1.L (coiled-coil-helix-coiled-coil-helix domain containing 1 L homeolog)
- mrps15.L (mitochondrial ribosomal protein S15 L homeolog)
- mrpl47.L (mitochondrial ribosomal protein L47 L homeolog)
- mrpl57.S (mitochondrial ribosomal protein L57 S homeolog)

Further genes annotated to more specific terms (30):
mrps27.L, mrpl51.L, mrps18c.S, mrps6.S, mrps11.L, mrps5.L, mrps17.L, mrpl52.L, mrps2.S, mrps2.L, mrpl20.L, mrpl52.S, mrpl41.L, mrps24.S, mrps26.L, mrps18b.L, mrpl28.L, mrps31.S, mrpl41.S, mrpl55.L, mrps12.L, mrpl24.L, mrps31.L, mrps12.S, mrps18c.L,
mrps18b.S, mrpl15.L, mrpl40.S, mrpl45.L, mrps7.L
